Transcription factor: SALL2 (spalt like transcription factor 2)
Species: Homo sapiens
Database: ChEA3 tissue library, upper GI
Content: genes co-expressed with the factor in samples of this tissue

Co-expressed genes (300):
MBLAC1 RP11-313M3.1 RPS21P4 RPL21P110 RP11-449H3.1 DSTNP1 CPB2 RP11-196G11.1 SETP17 AP000857.2 RPL26P31 RP11-160H12.3 RP3-477M7.5 RP3-432I18.1 NIFKP1 OR7E129P DDX18P1 AC007283.4 RP3-425C14.6 RP11-7F18.1 LAMC3 HNRNPCP6 PFN1P3 SMIM2 RPL5P12
RP11-432M8.18 LA16C-3G11.7 CAMK2N2 CHL1 RP4-803A2.2 RP1-179N16.3 DEF8 RAB39B RP11-763B22.3 SLC68A1 AC007790.4 RP11-173M1.5 RPS2P1 TUBB8P7 LBX2 OR7E121P CRHBP ALG1L13P PDE2A LA16C-306E5.2 SMIM35 RPL7P11 CCNQ ABHD16A HSD17B3
NWD2 RP11-345K20.2 PGAM2 VPS52 CLUHP3 CCDC73 RP11-254A17.1 ANOS2P MDGA2 PDZD4 CD27 TSPAN33 RPL21P10 EEF1A1P15 NOP14 API5 TRIM46 RP11-611O2.3 ELMO2 CDK3 FAM91A1 OR2A4 EIF2S3 KCNJ4 ZNF410
SSPOP RASA4DP PHB1P9 YAP1 NME1-NME2 PGBDF CAPN3 HCG4P7 RNF166 SLC18A3 MYLK2 CSAG3 CKS1BP3 RPL35AP19 GALNT2 DUXAP9 ZNF512 SLIT3 RELT RP11-401E9.3 POLDIP2 ZBTB45P2 NDUFV2P1 CTC-471F3.5 CPSF1P1
HNRNPU HOXA9 MAZ ACSM5P1 ABCB4 MTCO1P42 AC068279.3 SPDYE2B AC093724.2 RP11-27I1.4 RP11-562I5.1 FAM91A3P MYH2 C1QTNF3-AMACR NUDT3 RPL30P15 PCBP2 PARG BEND3P3 TP53TG3D MFAP3L IFNWP19 VPS11 RP11-109P14.8 RP11-332O19.2
FGFBP2 SUGT1P1 RAI2 RP11-752G15.4 MRGPRX3 AL589743.1 LA16C-60H5.7 GAPDHS CSPG4P5 LINC03124 CSAG1 RBM11 RP11-824M15.3 RHOBTB2 FAM168A RP11-274B21.2 ZFP90 CICP16 KRT8P46 CYP19A1 RP11-723O4.3 ULBP2 IGHE SPTLC1P1 BMS1
TUBA3D OVCA2 ALG1L9P PVALEF RNF2P1 TEN1 RP11-496I2.5 DUXAP8 NLRP3P1 AC243587.1 HMGN2P5 ANKRD18EP TRIM17 CDRT15P1 FKBP4 NBEAP3 MATCAP2 TTN ULK4P2 NFATC3 RP11-50E11.2 RP11-73B2.6 AC012501.3 GTF2IP14 RP11-123K3.4
RP11-262H14.11 CACNA1S E2F4 LRRC37A15P MTHFD1P1 RIOX1 CHRFAM7A NBPF7P SLC24A5 RAB1B ACTG1P10 HNRNPA1P7 MAFA SUV39H1 HPD FGL1 MYH7 RP11-346M5.1 DCP1A SMAD1 AC010547.9 RP11-192N10.2 GLUD1P6 HSD3BP5 PRDX1P1
RP11-495P10.10 RP11-343C2.9 BMS1P3 MYBPC1 UBE2L4 ZNF550 VWFP1 ZBTB32 BMS1P7 XX-FW81066F1.2 TUBA3E SLC50A1 RBAK-RBAKDN AADACL3 KCNK4 KRT18P7 COCH RP11-55J15.2 ORM1 HMGXB3 RP11-274B21.13 RP11-10K17.3 XXBAC-BPG181B23.6 TSSK1B IL9RP3
PLGLB2 CDRT15 STPG4 SAA2-SAA4 AL450992.6 AC010642.2 RP11-382B18.5 RP11-618P13.1 ARHGEF25 RP11-392E22.5 FAM90A12 RPS9P1 CTD-2514C3.1 CTD-2583A14.9 RP11-690I21.3 CH17-478G19.2 RSU1P3 PDZK1P1 CYP4F23P HAUS4 GOLGA8M RP11-69H7.2 CATSPERZ SPDYE2 AC131097.4
XXBAC-BPG32J3.20 GPR79P TMSB4XP6 HMGN2P36 WHR1B RPL23AP1 SAA4 AP005242.1 DEFB109B PPP1R2P1 IFITM4P AC007272.3 ACOT6 AQP2 CTD-2285G11.1 RP3-511B24.5 RP11-404P21.9 MED28P7 OR6E1P CTD-2547E10.6 PGBD4P3 RP11-84A14.6 RP11-1036E20.7 SYNM KRT18P60
C8B YTHDF3 RP11-403I13.9 RNY4P13 AC027682.1 ADAM21 PCBP2P1 RP11-23J9.6 OOSP1 RP11-403I13.4 CYP4A26P RP11-369J21.13 NUP210P3 SIGLEC22P SH2D1A ANKRD20A17P DCUN1D2 TSSK2 PRSS51 RP11-403P17.5 AC092573.2 CYP27B1 SPDYE18 MT1DP RP11-15B24.3
